Relations of Homo sapiens CSPP1 in curated interaction databases, through Pathway Commons

CSPP1 interacts with ACTR10 (IntAct/BioGRID) [PMID 26186194, 28514442]; ACTR1B (IntAct/BioGRID) [PMID 26186194, 28514442]; AGBL4 (BioGRID) [PMID 36674791]; AMOT (BioGRID) [PMID 34079125]; ANAPC2 (BioGRID) [PMID 34079125]; ATG16L1 (BioGRID) [PMID 37689310]; ATP23 (IntAct/BioGRID) [PMID 26186194, 28514442]; CAPZA2 (BioGRID) [PMID 26186194]; CCDC14 (IntAct/BioGRID) [PMID 26496610, 34079125]; CDC14A (IntAct/BioGRID) [PMID 27880917]; CENPJ (IntAct/BioGRID) [PMID 26638075]; CEP104 (IntAct/BioGRID) [PMID 26638075]; CEP120 (IntAct/BioGRID) [PMID 26638075]; CEP128 (IntAct/BioGRID) [PMID 26638075]; CEP135 (IntAct/BioGRID) [PMID 26496610, 26638075, 34079125]; CEP162 (IntAct/BioGRID) [PMID 26638075]; CEP290 (IntAct/BioGRID) [PMID 26638075]; CEP43 (IntAct/BioGRID) [PMID 26496610]; CEP63 (IntAct/BioGRID) [PMID 24613305, 26638075]; CEP89 (IntAct/BioGRID) [PMID 26638075]; CIP2A (BioGRID) [PMID 25833693]; CIT (BioGRID) [PMID 31586073]; CNOT9 (BioGRID) [PMID 29395067]; CNTRL (IntAct/BioGRID) [PMID 26638075]; CPNE8 (IntAct/BioGRID) [PMID 26186194, 28514442].
CSPP1 interacts with DCTN2 (IntAct/BioGRID) [PMID 26186194, 28514442]; DCTN3 (IntAct/BioGRID) [PMID 26186194, 28514442]; DCTN4 (IntAct/BioGRID) [PMID 26186194, 28514442]; DCTN5 (IntAct/BioGRID) [PMID 26186194, 28514442]; DCTN6 (IntAct/BioGRID) [PMID 26186194, 28514442]; DEUP1 (BioGRID) [PMID 24613305]; FAM120C (BioGRID) [PMID 29395067]; FAM184A (BioGRID) [PMID 33957083]; FBF1 (IntAct/BioGRID) [PMID 26638075]; FIG4 (BioGRID) [PMID 33961781]; GAN (IntAct/BioGRID) [PMID 26186194, 28514442]; GAR1 (BioGRID) [PMID 33961781]; GARRE1 (BioGRID) [PMID 29395067]; GOLGA1 (BioGRID) [PMID 34079125]; GOLGA2 (IntAct/BioGRID) [PMID 25416956]; HOMER1 (IntAct/BioGRID) [PMID 26186194, 28514442]; HOMER2 (BioGRID) [PMID 26186194]; HOOK2 (IntAct) [PMID 34882091]; KIAA0753 (IntAct/BioGRID) [PMID 24613305, 26638075]; KLHL13 (BioGRID) [PMID 26186194]; KLHL26 (IntAct/BioGRID) [PMID 26186194, 28514442]; KRT18 (BioGRID) [PMID 34079125]; KRT19 (BioGRID) [PMID 34079125]; KRT8 (BioGRID) [PMID 34079125]; LATS2 (BioGRID) [PMID 24255178].
CSPP1 interacts with LCA5 (IntAct/BioGRID) [PMID 26638075]; LZTS2 (BioGRID) [PMID 29395067]; MAPRE1 (BioGRID) [PMID 35271311]; MED4 (IntAct/BioGRID) [PMID 25281560]; MIB1 (BioGRID) [PMID 31462741]; MIF (BioGRID) [PMID 35271311]; MRFAP1L1 (IntAct/BioGRID) [PMID 25416956]; MYC (IntAct) [PMID 21150319]; NDC80 (BioGRID) [PMID 34079125]; NIN (IntAct/BioGRID) [PMID 26638075]; NINL (IntAct/BioGRID) [PMID 26638075]; NME7 (IntAct/BioGRID) [PMID 26186194, 28514442]; NR3C1 (BioGRID) [PMID 31182584]; ODF2 (IntAct/BioGRID) [PMID 26638075]; OFD1 (IntAct/BioGRID) [PMID 26496610, 26638075]; PATL1 (BioGRID) [PMID 29395067]; PCM1 (IntAct/BioGRID) [PMID 26186194, 26638075, 28514442, 34079125]; PCNT (BioGRID) [PMID 34079125]; PFDN5 (IntAct/BioGRID) [PMID 32296183]; PLK4 (BioGRID) [PMID 24613305]; POC5 (IntAct/BioGRID) [PMID 26638075]; PXDNL (BioGRID) [PMID 26186194]; RET (BioGRID) [PMID 26186194, 26638075, 28514442, 34079125]; RINT1 (IntAct/BioGRID) [PMID 25416956]; RNF214 (BioGRID) [PMID 29395067].
CSPP1 interacts with RPGRIP1 (IntAct/BioGRID) [PMID 25416956, 26638075]; RPGRIP1L (IntAct/BioGRID) [PMID 26638075]; SAMD4B (BioGRID) [PMID 29395067]; SASS6 (BioGRID) [PMID 34079125]; SMG6 (BioGRID) [PMID 29395067]; SNAPC1 (IntAct/BioGRID) [PMID 27173435]; SPC25 (IntAct/BioGRID) [PMID 28514442, 33961781]; SPICE1 (IntAct/BioGRID) [PMID 26638075]; SSX2IP (IntAct/BioGRID) [PMID 26638075]; SYNE3 (BioGRID) [PMID 34079125]; TDRD3 (BioGRID) [PMID 29395067]; TRIM14 (BioGRID) [PMID 29053956]; TUBB (BioGRID) [PMID 34079125]; UBR5 (BioGRID) [PMID 29742019]; VPS33B (BioGRID) [PMID 29778605]; VPS35 (BioGRID) [PMID 35271311]; YWHAG (IntAct/BioGRID) [PMID 36931259]; YWHAH (IntAct/BioGRID) [PMID 36931259].